# ATMIN (ATM interactor)

Organism: Homo sapiens
Source: ChEA3 tissue library, innate immunity
Content: genes co-expressed with the factor in samples of this tissue

Co-expressed genes (299):
MTPN, DHX9, THAP12, UBE3C, TOMM70, PDS5A, NUP153, ICE1, EXOC2, ARFGEF2, NUP205, POGK, TRIP12, DNAJC21, NCBP1, ZHX1, ATP11B, BLTP3B, ABCB10, RANBP9, PALB2, DNM1L, AHCTF1, NUDT4B, NUDT4P2,
UHMK1, ZNF107, CNOT1, UBR3, STT3B, SIGLEC29P, ZBTB33, MAPK1, NUP133, AP1G1, CAND1, SKIC3, GEMIN5, BAZ1B, HEATR1, MTOR, LIN9, STRN, RP11-175P13.3, DHX29, SIGLEC28P, GLT1D1, AC005682.6, PIK3C2A, CSE1L,
TRUB1, PRAC2, WDR36, WAPL, KCTD20, CTD-2561J22.2, UTP20, CCNT1, SEL1L, IFITM5, DCLRE1A, NIN, HOXB4, DNAJC13, ATP2A2, WASHC4, SNX18P7, RTTN, LMBRD2, XRN2, TBC1D5, ONECUT2, MED23, AQR, ZNF616,
PTER, CYB5B, ATG2B, FRYL, MBTPS1, SF3B3, VPS50, UBQLN1, PRDM4, PBK, SCYL2, ARFGEF1, UBE2G1, IDE, CLTC, VIRMA, NUP160, MNX1, CTCF, KCTD9, LINC02693, GAS2, LNPEP, ASPM, TFDP1,
PARP4, GTF2I, NIPA2, NKD2, AKAP10, USP25, ERLEC1P1, TRDJ3, ESYT2, ZNF705EP, XRCC5, API5, DENND4C, FAAHP1, RP11-551L14.8, TIMELESS, VN1R83P, VN1R42P, NFYA, EPRS1, DDX20, CCDC68, FAM20B, RP11-415I12.2, HECTD1,
ACAP2, TCL1B, TRDC, SRPK1, TMPO, USO1, ATR, SLF2, POLR3B, XPO1, MAN2A1, PRPF8, TSSK5P, ATAD2, DEK, TMED8, BAIAP2L1, NSF, PRP4K, SMARCD1, WNT10B, LCT, ZFP91, CRYBG3, GINS1,
DDI2, RIC1, CDK8, KIF14, ZNF217, BRI3BP, COPA, ITCH, KDM1B, SLFN13, GTF2H3, RHOT1, TRDJ4, SACM1L, RP11-325P15.1, PCDHGC5, TRAPPC8, MGAT3, PUS7, CHUK, IPO7, CEP55, ADIPOR2, TOP2A, NARS2,
RP11-520B13.8, BBS12, RPL12P10, KIF20B, RP11-38J22.2, CENPN, AL109923.1, BTBD1, ITPRID2, EFCAB14, BIVM-ERCC5, WRN, TOR1AIP1, LARP4, TRDJ2, NOP9, C12orf75, DMXL1, AURKA, RP11-540B6.3, CIP2A, SCAF11, PIKFYVE, HSPA8, DDB1,
CDC27, SMC2, RBL1, LEPR, ANKRD17, KPNA2, TBX20, DUSP5P1, TASOR2, SLC30A5, MTDH, SHCBP1, ARF3, RINT1, STS, FAM220CP, CDC25A, NRDC, TNKS2, ZNRF2P2, RMI1, EDEM3, FAM149B1, SIX1, UBE4A,
CEP350, RP4-657E11.10, PIK3R4, KLHDC1, TOPBP1, TRIM62, CMTR2, NUFIP2, NNT, CPNE3, RETREG2, VN1R81P, KPNB1, RAB3GAP2, SLC71A2, C9orf43, MTREX, CDCA2, TCL1A, ZNF137P, ZBTB14, OSBPL11, TFCP2, TDG, IQGAP1,
AASDH, ACER2, HEATR5B, OSBPL8, PAN2, TASOR, ZNF175, CTAGE7P, TMEM245, POLR2B, RNF169, MAN1A1, IARS2, TUBA8, TACC1, TNPO1, MPHOSPH9, SOS2, BRCC3, C5orf22, PDLIM1, ADAMTS18, RAD21, NLRP6, CASP8AP2,
FRRS1, GCN1, RP11-536L3.4, ECPAS, ASCC3, DCAF7, PPP1R8, SLC9A6, NCAPG2, NUF2, B3GALNT2, RP11-326C3.4, TIGD2, USP32, KNL1, MYBPH, AHNAK, WDR5B, SEL1L3, TICRR, CPT1A, NUP50, SENP1, RNGTT
